Organism: Candida tropicalis MYA-3404
Source: Gene Ontology annotations
Aspect: molecular function
Evidence codes: IEA electronic annotation

Genes annotated directly (1):
- CTRG_02894: enables, IEA

GO term: phosphatidylcholine lysophospholipase A1 activity
Catalysis of the reaction: a 1-acyl-sn-glycero-3-phosphocholine + H2O = a fatty acid + H+ + sn-glycerol 3-phosphocholine.
Identifier: GO:0004622
Synonyms: phosphatidylcholine lysophospholipase A1-type activity
Parent terms: is a lysophospholipase A1 activity
